Organism: Mus musculus
Source: TFLink, small- and large-scale evidence

Targets (81):
Adgrv1, Ahsa1, Ak2, Aldh6a1, Asf1b, Atp6v1d, Bmal1, Bud23, Cables2, Ccdc117, Cdc20, Cebpz, Celf6, Chst15, Clk1, Cramp1, Ddt, Dguok, Dnajc30, Drc3, Dux, Eif2s1, Emsy, Epg5, Fam43a,
G6pc2, Gm10644, Gm10715, Gm10717, Gm10718, Gm10719, Gm10720, Gm10722, Gm11168, Gm21738, Hmgcr, Hmgcs1, Hsd17b12, Ice1, Ift140, Ift20, Inpp4b, Kat6a, Kxd1, Lims1, Lin52, Lix1l, Lrrc59, Map2k1, Mrpl34,
Mt-Cyb, Mtnd1, Mtnd3, Mtnd4, Mtnd4l, Ndufaf7, Nectin1, Nkapl, Pcx, Pnn, Rfwd3, Rpl30, Scamp3, Sh3gl1, Slc25a19, Spata19, Speer4e2, Syngr4, Taf6l, Thumpd3, Tmem143, Tmem179b, Tnfaip1, Tom1l2, Triobp,
Tubb4b, Uba6, Ube2f, Vars1, Vipas39, Zbtb5

Transcription factor: Mau2 (MAU2 sister chromatid cohesion factor)
